# DDR1 (discoidin domain receptor tyrosine kinase 1)

Organism: Homo sapiens
Source: KEA3, prePPI library
Content: binding partners predicted by PrePPI

Interacting proteins (278):
ABI1, ABL1, ABL2, ACVR1, ADRB2, AEBP1, AKT1, AKT2, ALK, APP, AR, ARAF, ATM, ATP1B1, ATXN1, AURKA, AXL, BCAR1, BCR, BEND5, BLK, BMPR1A, BMPR2, BMX, BRAF,
BRSK2, CAMK2A, CAMK2B, CAMK2G, CAMKK1, CAMKK2, CCNB1, CCND1, CD4, CD7, CD8A, CDC37, CDC42BPG, CDH1, CDH2, CDK11B, CDK13, CDK14, CDK18, CDK2, CDK20, CDK4, CDK5, CDK5R1, CDK6,
CLK3, CLK4, COL11A1, COL2A1, COL3A1, COL5A2, CSF1R, CSK, CSNK1E, CSNK1G2, CSNK2A1, CTNNB1, DAPK1, DAPK2, DAPK3, DDR1, DDR2, DOK4, DYRK1A, DYRK1B, EGFR, EP300, EPHA1, EPHA10, EPHA2,
EPHA3, EPHA4, EPHA5, EPHA6, EPHA7, EPHA8, EPHB1, EPHB2, EPHB3, EPHB4, EPHB6, ERBB2, ERBB3, ERBB4, ERN2, EZR, FGFR1, FGFR2, FGFR3, FGFR4, FGR, FLT1, FLT3, FLT4, FRK,
FRS2, FYN, GLIPR2, GRB10, GRB14, GRB2, GRB7, GRK2, GRK5, GRK6, GSK3A, GSK3B, HCK, HEPACAM, HSP90AA1, HSP90AB1, IBTK, IGF1R, IGSF8, IKBKB, ILK, INPPL1, INSR, INSRR, IRAK1,
IRS1, IRS2, ITK, JAK1, JAK2, JAK3, KALRN, KDM6B, KDR, KIT, KSR1, LCK, LCP2, LIMK1, LRRK1, LRRK2, LTK, LYN, MAP2K1, MAP2K7, MAP3K10, MAP3K11, MAP3K20, MAP3K21, MAP3K3,
MAP3K5, MAP3K7, MAP3K8, MAP3K9, MAP4K1, MAP4K3, MAPK15, MAPK3, MAPK4, MAPK6, MAPK8, MAPKAPK2, MAPKAPK5, MARK2, MAST2, MATK, MET, MINK1, MOK, MOV10, MST1R, MUSK, NCK1, NCK2, NEDD4,
NEK8, NEK9, NPM1, NRBP1, NRP1, NTRK1, NTRK2, NTRK3, NUDT3, NXF1, PAK1, PAK2, PDGFC, PDGFRA, PDGFRB, PDPK1, PHKG2, PIK3R1, PIK3R3, PKMYT1, PLCG1, PLEKHA7, PLK2, PLS3, POMK,
PRAG1, PRKAA1, PRKACA, PRKACB, PRKCA, PRKCB, PRKCD, PRKCE, PRKCQ, PRKCZ, PRKD1, PRKD2, PTK2, PTK2B, PTK6, PTK7, PTPN11, RAF1, RARA, RET, RGS2, RIPK1, RIPK2, ROR1, ROR2,
ROS1, RPS6KA1, RPS6KA4, RYK, SFN, SGK2, SGK3, SH2B2, SHC1, SHC3, SIK1, SIK3, SLK, SMAD3, SNAPIN, SNCA, SNRNP40, SOCS1, SOCS2, SOCS3, SOCS5, SRC, STAT1, STAT3, STAT5A,
STAT5B, STK11, STK25, STK26, STK32B, SYK, TEK, TEX14, TGFBR1, TIE1, TM4SF1, TNK2, TP53, TRIB1, TRIB3, TRIM28, TTBK1, TTBK2, TTR, TYK2, ULK1, VRK3, WNK3, YES1, YWHAB,
YWHAE, YWHAG, YWHAQ
